perikaryon
Homo sapiens, Harmonizome dataset COMPARTMENTS Curated Protein Localization Evidence Scores

The portion of the cell soma (cell body) that excludes the nucleus. (Gene Ontology, GO_0043204)

Set type: cellular component
Association: protein-cellular component associations by integrating evidence from manual literature curation
Measurement: association by literature curation

Genes (50):
CTNND2 NDN PPP1CA LRRK2 TMEM100 GRIK3 NEURL1 HDAC6 SIRT2 CRHBP ZPR1 NSMF CCR2 TH CNTNAP2 BTD CACNA1F BGLAP HTR5A UCN PI4K2A CYP11A1 CCK NPFF PPP1CB
CNGA3 TOP1 PDE9A EFNA2 CRH ENO2 EPHA4 GLUL CTSV PAM PCSK2 PDE11A ITGA1 MAPK1 DRD2 RESP18 ASS1 MAP2K4 MAP2K1 CHRNA10 GRIK5 GRIK4 NEUROG1 RBFOX3 ITGA8
